Organism: Homo sapiens
Source: Probes & Drugs

Targets (6):
- DRD2 (dopamine receptor D2): biochemical pActivity 8.44
- ADRA2C (adrenoceptor alpha 2C): cellular pActivity 7.7
- SIGMAR1 (sigma receptor chaperone 1): biochemical pActivity 9.02
- HTR1A (5-hydroxytryptamine receptor 1A): biochemical pActivity 7.68
- ADRA2B (adrenoceptor alpha 2B): cellular pActivity 6.94
- ADRA2A (adrenoceptor alpha 2A): cellular pActivity 6.8

Compound: PD179525
